Organism: Rattus norvegicus
Source: Gene Ontology annotations
Aspect: biological process
Evidence codes: IEA electronic annotation; ISO sequence orthology; ISS sequence or structural similarity

Genes annotated directly (1):
- Nudt18 (nudix hydrolase 18): involved in, ISS; IEA; ISO

GO term: dADP catabolic process
The chemical reactions and pathways resulting in the breakdown of dADP, deoxyadenosine diphosphate (2'-deoxyadenosine 5'-diphosphate).
Identifier: GO:0046057
Synonyms: dADP breakdown; dADP catabolism; dADP degradation
Parent terms: is a purine deoxyribonucleotide catabolic process; is a purine deoxyribonucleoside diphosphate catabolic process; is a deoxyribonucleoside diphosphate catabolic process; is a dADP metabolic process
